# 20231685-TableA2

Organism: Homo sapiens
Source: Harmonizome dataset GeneSigDB Published Gene Signatures
Set type: PubMedID
Association: gene-PubMedID associations by PubMedID of publication reporting gene signature
Measurement: association by data aggregation

Genes (27):
- RUNX2 (RUNX family transcription factor 2)
- TCL1A (TCL1 family AKT coactivator A)
- POU2AF1 (POU class 2 homeobox associating factor 1)
- IKZF3 (IKAROS family zinc finger 3)
- PAX5 (paired box 5)
- HSPG2 (heparan sulfate proteoglycan 2)
- TPD52 (tumor protein D52)
- RALGPS2 (Ral GEF with PH domain and SH3 binding motif 2)
- BLK (BLK proto-oncogene, Src family tyrosine kinase)
- SPINK2 (serine peptidase inhibitor Kazal type 2)
- DNM1 (dynamin 1)
- CD72 (CD72 molecule)
- CD79A (CD79a molecule)
- IGHM (immunoglobulin heavy constant mu)
- STAG3 (STAG3 cohesin complex component)
- TPSAB1 (tryptase alpha/beta 1)
- STAB1 (stabilin 1)
- IFNLR1 (interferon lambda receptor 1)
- MPL (MPL proto-oncogene, thrombopoietin receptor)
- CD22 (CD22 molecule)
- KLHL14 (kelch like family member 14)
- CD19 (CD19 molecule)
- DTX1 (deltex E3 ubiquitin ligase 1)
- VPREB3 (V-set pre-B cell surrogate light chain 3)
- NEIL1 (nei like DNA glycosylase 1)
- IGHD (immunoglobulin heavy constant delta)
- EBF1 (EBF transcription factor 1)

Study: PMID:20231685
Link: http://genesigdb.org/genesigdb/signaturedetail.jsp?signatureId=20231685-TableA2
